microRNA set: RND3
Species: Homo sapiens
Database: miEAA, NPInter mature

microRNAs (45):
hsa-miR-526b-3p, hsa-miR-324-3p, hsa-miR-1236-3p, hsa-miR-29a-3p, hsa-miR-26b-3p, hsa-miR-448, hsa-miR-601, hsa-miR-548f-3p, hsa-miR-587, hsa-miR-767-3p, hsa-miR-335-3p, hsa-miR-1251-5p, hsa-miR-29b-2-5p, hsa-miR-630, hsa-miR-1297, hsa-miR-223-3p, hsa-miR-548d-3p, hsa-miR-96-3p, hsa-miR-342-3p, hsa-miR-574-3p, hsa-miR-551b-3p, hsa-miR-3149, hsa-miR-603, hsa-miR-548x-3p, hsa-miR-182-3p,
hsa-miR-1279, hsa-miR-942-5p, hsa-miR-129-2-3p, hsa-miR-759, hsa-miR-2115-3p, hsa-miR-3171, hsa-miR-432-3p, hsa-miR-141-3p, hsa-miR-548a-3p, hsa-miR-579-3p, hsa-miR-26a-2-3p, hsa-miR-30e-3p, hsa-miR-548e-3p, hsa-miR-224-3p, hsa-miR-1271-5p, hsa-miR-1305, hsa-miR-29c-3p, hsa-miR-136-3p, hsa-miR-498-5p, hsa-miR-377-3p
